Organism: Homo sapiens
Source: Harmonizome dataset Sanger Dependency Map Cancer Cell Line Proteomics
Set type: cell line
Association: gene-cell line associations by differential expression of genes across cell lines
Measurement: protein expression by mass spectrometry

Higher abundance (98):
QRSL1 PPP1CC PROM2 ZNF24 ZMYND8 PCID2 WWP2 GSTM2 PATZ1 LRRC57 ATP11C LYPLA2 LOC105369582 NECAB2 HNRNPL PHF6 PYGL HOXD3 SMC5 ARMCX3 SMIM8 SNRNP70 LOC105369971 ACTG1P22 AHCYL1
ZMYM3 HDAC2 HMGN1 EFNB1 DDAH2 FABP5P11 RREB1 SUMO1 EML2 LUC7L GLG1 BCL11B AKAP8L HNRNPH1 MCM3AP SNX30 ARHGAP30 ARPC1A MICALL1 FCGRT NME4 MAD2L2 NXF1 CADM4 SORD
SMARCD1 RALGAPB CDC40 ANK2 XYLT2 CCDC81 ZNF512 PECAM1 ALDH9A1 RBM8A MYEF2 KDM4E MTA3 AP3M1 RTCA ABHD6 CTBP1 WDR26 MTA2 CLCA1 PLD3 KPNA4 YY1 CD99 CALHM2
CHAMP1 JPH1 LTA4H DPCD SLFN11 ZNF219 ZMYM4 PTPRS IGF2BP1 KDSR TMEM209 AASS RBM10 TUBB4A CSRP1 POGZ SLC1A4 TP53 U2AF2 GPATCH3 RALBP1 CCNT1 HSPE1

Lower abundance (97):
ABCB10 ADAM9 ALMS1 ANKRD52 AP1S2 AP3B1 ARVCF ATG16L1 BLM C1orf52 CAMK2D CAMKK2 CAST CCDC71L CD9 CDCA7 CHMP6 CIT COMMD5 CST3 CUX1 CWF19L1 DDX49 DMTN DTNA
ECHDC3 EED EEFSEC EGFR EP400 ERCC3 EXOC1 FBXO2 FLII FUT8 GALNT1 GAP43 GCC1 GHDC GLUD1 GNG12 GNPDA1 HSPB1 ICMT KIN LIN28B LOC100421265 LRRC1 LXN ME3
MON2 NHLRC2 NT5C2 NUCB2 OTULIN PANK4 PCBD1 PCK2 PDE12 PDLIM1 PGM5 PHAX PHF10 PIK3C2A PIK3R2 PPP1R12C PURA PUS7 RBMS1 RHOB RILPL1 RNF138 RPS6KA1 S100A9 SCOC
SCUBE1 SIDT1 SIL1 SLC25A13 SLN STRIP1 SUCLG2 TAGLN2 TAP2 TCF25 TIMM17A TPMT TRMT5 TSEN54 TWSG1 UBAP2 UXT VN1R110P WDR48 ZC3HAV1 ZCCHC8 ZCRB1

Gene set: EW-11
Link: https://cellmodelpassports.sanger.ac.uk/passports/SIDM00203
